Organism: Homo sapiens
Source: Gene Ontology annotations
Aspect: molecular function
Evidence codes: IEA electronic annotation; ISS sequence or structural similarity; TAS traceable author statement

Genes annotated directly (1):
- IPMK (inositol polyphosphate multikinase): enables, TAS; ISS; IEA

GO term: inositol-1,4,5,6-tetrakisphosphate 3-kinase activity
Catalysis of the reaction: 1D-myo-inositol 1,4,5,6-tetrakisphosphate + ATP = 1D-myo-inositol 1,3,4,5,6-pentakisphosphate + ADP + H+.
Identifier: GO:0000824
Synonyms: inositol 1,4,5,6-tetrakisphosphate 3-kinase activity
Parent terms: is a inositol tetrakisphosphate kinase activity
